Organism: Homo sapiens
Source: ENCORI (starBase), predicted sites supported by Argonaute CLIP-seq

Targets (1640):
CLVS2, PLEKHH2, FLT1, SNX13, RNF14, FKBP5, AJUBA, NRN1, GLB1, DNAJC13, ZNF439, IMPACT, LSM14A, PLD6, AAGAB, AC244197.3, BCAT2, CHMP1B, ADGRB3, AAR2, ZNF532, RAB40B, MIOS, SYNCRIP, ZBTB41,
SPSB1, TRIB1, AUTS2, ZNF24, ATP2A2, ZFP91, EFNB2, SRSF6, PRKACB, RDH11, GABRB1, UBE2B, FAABTP, FOXN2, ZDHHC5, AGGF1, ACVR2B, PYGO2, NT5DC3, NUDT21, ILF3, RTN4, VPS37C, THBS2, MAFG,
PNPLA2, KBTBD7, AASDHPPT, SWAP70, MTPN, PNMA2, TOMM20, SUPT16H, HDAC1, UBE2L3, MPHOSPH6, SNTB2, ZNF74, RLIM, RETREG1, RASSF8, CHAC1, TNPO1, ELMO2, NEFM, SIK3, CGGBP1, NAGPA, HOXA9, RPL5,
STXBP5, HNRNPDL, SRD5A1, RAB8B, RNF40, CTTNBP2NL, IK, SEH1L, ZYX, NME1-NME2, RELL1, FBXW11, KIAA0930, MRTFB, IPO8, POLR2H, MMD, PPP1R9A, FAM167A, ANKRD52, CCR7, GNA13, TTC14, CNOT6L, PCDHA5,
DNMT1, TMEM178B, ATP2B4, TPT1, GNAI3, CHD7, RPS6KA3, TSC22D3, PLCL1, CCDC88C, HEG1, POM121C, KRT19, GLS, GAPVD1, NDRG1, LMTK2, MAP4K4, SOCS5, DUSP3, PXYLP1, GOLGA7, CCND2, DOCK4, INPP5B,
OXSR1, TMEM144, TXNRD1, PCGF5, EIF4A2, MAPKAPK2, PCDH10, SHOC2, FEM1C, CHST10, MIDEAS, CYCS, HOXA5, PLEKHB2, PTPN9, FOXRED2, OXR1, BRD4, S100A16, ALB, CPSF6, HSPA12A, ITGA1, SP3, ADGRL2,
BRPF3, PDGFRB, RASA1, TSNAX, RRBP1, ADGRL1, LRP1, ZNF264, PALLD, DENND1A, SS18, SPIN4, ABHD2, THBS1, GPAM, AK3, ANKRD40, PRDM16, FAM43A, ALKBH5, DPYD, GRIA1, TBR1, GPHN, SLC35E2B,
TTYH3, ATP9A, ERO1A, FAM168A, CAP1, ARRDC4, ADAMTS9, ALDOA, LAMC1, CPD, ADAMTS4, FBXO42, EEA1, LATS2, GTPBP2, PCDHA6, BOD1L1, ZBTB44, MORF4L2, STXBP1, RNF114, MFHAS1, PPIL2, AKAP6, SLCO3A1,
DPYSL2, ZNF410, TBX5, SCARB1, ARHGAP12, FAM107A, NOTCH1, PXN, HAS2, CCSAP, TPM2, SIMC1, TLCD3A, NSG1, CREB3L1, HOXA10, CEP170B, ARID2, KIF23, WASF2, TUBA1B, MYLK, SKIL, LMTK3, HNRNPA2B1,
SCML2, TSPYL1, MAVS, HP1BP3, GFPT1, YWHAG, FYCO1, PADI2, IGFBP5, TMEM198, SUSD6, NKIRAS2, OSBPL8, NFATC2IP, CELF2, MCU, XPO1, RUFY2, FHL1, TIMP3, CRNKL1, PSME4, MKRN1, NF1, NACC1,
RPIA, NME2, ANP32B, GATAD1, MAPRE2, SMPD1, SIKE1, CDC42EP3, NCALD, AIP, MINDY3, CDC42SE1, VANGL1, YME1L1, FEM1B, RAB6B, PKDCC, MAML1, TPD52, TNFAIP8, NEK7, MRPL24, NRAS, GANAB, PTAR1,
NEUROD1, TGM2, STX3, TRNP1, ZNF585A, ABCB8, DPYSL5, GNPTAB, PGAP4, CPNE8, CHIC1, RAP1GAP2, FOXK2, CBR4, BCL2L12, PVR, SLC35D1, SH3BP5, PIKFYVE, GET1, SLC6A6, WTAP, PRICKLE2, G6PD, CDKN2C,
HK1, ATG14, MBD3, PRUNE2, VSTM2A, CTTN, SLC7A2, UBE2K, PLPPR2, ARHGEF12, ZFP36, TMEM170B, PDE7A, LRIG2, LNPEP, TLN1, SUPT20H, GNA11, SLF2, CDC42BPG, NRG1, TBXA2R, TNFAIP1, LYPLAL1, STK40,
SELENOI, NAB1, ZCCHC14, SNRPN, TOM1L1, ZFHX4, TMED1, TRUB1, PPP4R3A, COL13A1, OLR1, TMED10, FAM20B, GIT2, ARHGEF3, TFRC, NAMPT, AC068946.2, ZNRF3, HSDL1, ECT2, ZC3H12C, GXYLT1, ASAP1, DAB2IP,
AHCYL1, PPIL4, SAMD10, TYMS, UNG, TMBIM6, MTMR3, OSBP2, EP300, CLTC, FSCN1, IL21R, YY1AP1, PHF12, RARG, PHTF2, ARID5B, CROT, ZMIZ1, RIOK3, KLRG2, IST1, GABRA1, INSIG2, PGR,
PDZD8, SIAH1, FAF2, MICAL3, CAMSAP2, DBN1, SNX30, MATN3, MECOM, DDX21, PLXND1, FOXF2, PDE4D, PTPRM, TRDN, SERINC5, DSG2, FAM216A, MED22, SLC30A7, KCTD3, EXT2, AHNAK, EIF5, ACADSB,
RAB23, SLC61A1, USP24, EPB41L4B, VGLL3, SEC22C, RPL28, GATA2, ZNF22, GABARAPL2, NCOA4, JKAMP, ALDH6A1, PROK2, RAB5B, DOCK3, TOP2A, UBE2A, KCTD2, UCK2, NHLRC3, TNRC6A, SMC4, TSN, MFAP3L,
NPC1, EIF4B, FOXN3, TASOR2, PPP3R1, NECTIN2, MT1M, AHR, HMGCS1, CNEP1R1, PPP5C, TP53INP1, CUL4A, RSF1, DTL, AC007192.1, RDH10, PDF, CSF1, ATP8B1, ELL2, NSD3, PREPL, BCL11B, RUBCN,
PSMD2, CAPRIN1, SH3D19, SERINC1, ERGIC1, IRF2BPL, GOSR2, ARPP19, PEAK1, GALNT7, IDS, ZFAND1, STX5, C1orf21, LRP10, YWHAE, CLEC16A, ZBTB34, ARFGEF3, PEDS1, BTRC, ZHX1, PMAIP1, SV2B, CASP2,
SLITRK4, RBM39, RGS2, FCHO1, GJC1, PCDHA9, PLXNA2, VSIG10, DDIT3, CSDE1, CAPNS1, CBFA2T3, TOX4, SHC1, MAPK1, MECP2, TPPP, CELSR2, SLAIN2, EFHD2, EIF2S2, HSBP1, TWSG1, SLC25A38, CBLN4,
NUMB, PRPF38B, DCP2, RALGDS, PRKCA, ZBTB7A, SH3BGRL, CASTOR2, C18orf54, SATB1, VAT1, GSE1, MIER3, DICER1, PPP2R3A, SMC6, SYDE1, AZIN1, IGFBP4, MDM2, AC022384.1, PLOD2, ILRUN, ZNF614, MAP1A,
FBXO31, C1orf115, VSTM2L, SINHCAF, SEC23A, DNAJB14, SNX16, CLN6, RRAGD, TAF8, PTP4A1, RBM12B, GNAO1, NUDT3, UBFD1, SCAF8, CAV1, DDB1, AMOTL2, SLC6A8, TGIF2, AMER2, VPS26C, TBC1D4, CFL1,
MSL1, VPS26A, SLC25A25, CDC27, GIGYF1, ALPK3, GPC3, ARF4, CEP85L, STK17B, ADGRL4, SH3BP4, SLC6A9, SRRM1, GCOM1, LNX2, RAD23B, TRIM71, RAB3GAP1, PRKACA, ELOVL6, WDR44, CREG1, EPB41L2, APC,
MAST4, STAT2, MT3, ABHD13, ADAR, CORO1C, COL25A1, PTCH1, AKAP11, CLPTM1L, H2BC5, DDX3X, AC008695.1, ATRX, LRP12, PTPN4, ZCCHC3, TRIO, PLSCR3, HNRNPLL, ZNF605, ZMYM4, FBN1, NDST1, CALD1,
RAB7A, ADSS2, DIPK2A, PCDHGB7, MTHFD2L, CCNA1, COQ8A, DUSP22, TSPYL4, PCDHA11, SSH2, MIDN, FGD4, CCN1, RIMS3, COX7B, LDB2, ZNF706, B4GALT1, MOAP1, BDKRB2, PRKD3, ATXN1L, CNN3, SBDS,
ESCO2, MCFD2, PLEKHA7, MATCAP2, AMER1, WNT5A, TAF12, FRS2, TCF7L2, RAB3IP, LPP, GNAQ, BDNF, GPR107, GMNN, ESYT1, AMOTL1, PDPN, PNRC1, GRAMD1B, HOOK3, TAOK1, NUP107, RNF217, MTAP,
RAVER2, JMJD1C, CDON, PHF8, SEC61A1, NAA16, CTDSP1, RANBP6, RCN1, SURF4, MTDH, E2F7, LCOR, KLHL28, TRAM2, MEF2D, TBC1D22B, RPL36, KHDRBS3, ARHGAP29, ABHD4, SEPTIN7, NBN, ZNF460, ETS2,
CASP3, SYNM, XIAP, NRCAM, DNAJB1, PDGFRA, TRIQK, NUMBL, PCDHA8, SNTB1, KLHDC2, ATG2B, MAEA, DDHD1, SIX1, HMGCL, GLRX3, CEP97, OPRM1, PPP3CB, UBXN2B, DAP, RRAGA, PDK1, MYO5C,
GAN, INTS6, SCAMP4, EPB41L3, SZRD1, MRPL19, CEP350, TACC1, MAFF, PURB, KCNC3, KLHL12, B3GALT2, VAMP3, AL391628.1, RASA2, FEM1A, AC093884.1, EEFSEC, LRRFIP2, COX4I1, PPP6C, SPIN1, SLC50A1, SERTAD4,
EFNA4, ABCA2, KIDINS220, PCDHAC1, KHSRP, ASPNAT, GTF2A1, HDHD2, CBX5, MIER2, SGK3, TNRC6B, STAT5B, KCTD13, PLAGL1, MORF4L1, PTPN21, PIK3C2A, ZFC3H1, RCC2, SLC5A3, RDX, PGAP1, ZBTB7B, BRMS1L,
FNBP1, DYNLT3, HDAC7, SLC41A3, GID4, ZNF830, FKBP9, HYCC2, PDS5B, TUBA1C, COL5A1, INPP5A, SETX, PIK3R3, NYNRIN, CENPQ, MIEF2, ASH1L, SPATA13, DAB2, FADS1, ZNF618, S100A11, GPC1, MED12L,
MET, RHOBTB1, TSPAN9, EXOC4, SLC29A2, TWIST1, BICRA, DMRT3, YIPF4, WARS1, ZBTB21, PTPRG, ATP5IF1, CABLES1, ZNF850, MED1, SGTB, PALB2, KIF5A, USP53, FSTL1, STX17, ARCN1, GDI1, FRMD5,
SCRN1, PPP1R15B, CHAMP1, ZIC1, KCMF1, ROBO1, PFN1, LAMP2, UBE2QL1, VLDLR, DBR1, RND3, PAFAH1B1, BASP1, PCDHA4, NABP1, PARD6B, VAPA, SIN3B, C2orf72, EIF4G1, PIK3R1, C11orf24, DOLPP1, CELF1,
ADAM9, XBP1, PRCP, BRWD3, CILK1, AEN, SLC12A5, CACNA2D2, PCDHA1, GPRC5B, SLC39A10, MAP3K20, QKI, CCNG2, CRKL, PSME3IP1, AP001931.2, RGS5, VANGL2, RBM3, CYP51A1, PCSK9, SET, SORL1, TBL1X,
FOXO3, SNX27, TARBP1, SLC44A1, CGNL1, DST, SLC6A17, KRAS, INIP, NUP58, TNFSF9, ZC3H4, IRF4, C19orf12, MYO1C, FZD3, GNAS, YWHAQ, SPRED1, SRPK1, CCNG1, CSRNP1, CSE1L, DENND5B, TRIM56,
LIMCH1, RFWD3, SH2B3, ZNF496, TCF4, IRS1, ZBTB24, TMEM25, FNIP1, MT1E, PPP1R9B, MCF2L2, CCDC25, IGF1, KHDC4, EPS8, APPBP2, CPEB2, MCL1, FXR1, SLC37A4, RBM15, EPHA3, MAP3K2, SLC1A2,
LASP1, DCUN1D1, SPATS2L, S1PR2, MT2A, ADK, CITED2, SLC7A11, KPNA3, FRRS1, DDAH1, SH3PXD2B, MIGA1, CREB3L2, SASH1, SMAD7, AC026464.6, LRRC8A, MAP9, AL135905.2, SLC4A10, TCEAL7, ANKRD27, ATXN1, PCDH18,
GALNT2, NECTIN1, LPL, GPRC5A, FOXQ1, ATF7IP, KPNB1, SH3BGRL3, TMEM256-PLSCR3, NOTCH2, EVI5, KIF5B, MAP3K3, CEBPA, CCDC88A, PDLIM5, ERLIN2, FOXP2, PPARG, APBB2, RPL32, ZNF91, CLCC1, NANP, FZD5,
AL162417.1, FADD, PEX11B, HNRNPH2, PRKAA1, PFKFB2, PCDHA13, MAP1B, COX19, EIF2S1, ATG4A, RAB9B, KMT2C, METTL13, NAA50, CDK2, ATP6V1D, LARP1, POLR2M, KTN1, ACSL4, PAK2, RABEP1, KIF1A, SLC10A3,
DYNC1LI2, CAMK2N1, SLC2A13, MITF, TFAP2A, NOP56, TCF12, PTPRN, PCSK1, GOLGB1, ATP6V1B2, INO80, AP2B1, VCPIP1, TNS1, ZFP36L2, VMA21, PPM1A, HIF1AN, CERS2, FAM81A, KIF1B, SUPT4H1, SLC36A4, PAPOLA,
PLEKHA8, RNF152, PFN2, APPL1, DNAJC30, MOSPD2, GLO1, TSKU, BSDC1, ME2, LDHA, MAL2, CDC42SE2, HYCC1, FOXP1, PKN2, USP36, YES1, KLHDC10, AKAP1, WASHC4, GNS, PRIMA1, ABHD17B, ARHGDIA,
IGFBP3, DNMBP, ARHGEF7, FABP3, MFAP3, TRIM37, GNG12, SMC2, PDK4, KCNG3, ATP5MK, BAG1, PDCL, CALM1, C5orf22, FOXO1, HGSNAT, USP6NL, FLRT2, CD2AP, PLPBP, ATG16L1, CLEC11A, ZNF609, NUFIP2,
EDEM1, PCYOX1, VCPKMT, DENND5A, BAZ1A, DOCK10, CHORDC1, CDKN1B, POGK, TSPAN14, PDE3A, STK38, SNURF, PFKM, ID3, MED14, EXTL2, RAP2B, HCFC1, SOX5, MYADM, XPO6, SOBP, PRDX6, DENND11,
VCL, GCC1, BICRAL, FAM199X, AJAP1, NFAT5, MEF2C, ADD1, NKX2-2, ERBB2, MRPL42, RNF157, MGLL, CTDSPL, GMFB, RTL8C, DTD2, SREBF2, PRKCE, TSPAN7, SH3PXD2A, ANGEL2, PGRMC2, SCD, ASB1,
STARD13, KDELR2, RCOR1, SLC25A1, NRXN1, NUAK1, ACAP2, RHOB, CAMK2D, AP1S3, CD55, E2F5, RPS23, PCDHAC2, EGR3, PAX5, STARD3, EFR3A, PPP4R2, N4BP1, ESRP2, COTL1, COG8, RMND5A, CREB1,
PHF20L1, PODXL, SRP19, PSKH1, KANSL3, VAMP8, PAK1, CAB39, IQCE, TMEM50A, GRB2, CRYZ, ABCC9, NUP50, GRHL2, NUS1, PTPRB, RTL8A, NIBAN2, IPO9, IBA57, SERINC3, WIPI2, LAMTOR3, PRMT5,
SYPL1, ZNF664, MAP2K3, AC012254.2, MSN, SPRY1, GHR, SNX17, SCARB2, SYNJ1, PIGH, UBE3C, ZNF350, BRWD1, MMS22L, NPNT, DUSP16, PALM2AKAP2, EDEM3, DIXDC1, ST3GAL2, HES1, EI24, WWC3, WNK2,
KBTBD6, RABGAP1, PRDM4, SHANK2, USP46, ATF1, UACA, ARHGEF2, TMEM245, HMMR, ITGB8, ZNF721, TEAD1, SOS2, KDM5B, CACNB4, IGF1R, NR3C1, TMEM167B, SIRT7, OVOL1, PLXNA3, PSMD10, MBP, TMEM115,
WSB1, DSTYK, NCS1, LRRC1, BTBD3, SLC35G1, FASN, NUDT16, INPP5D, HMCN1, C1GALT1, CAMK2G, KIF3B, IGF2BP1, NLN, RAB35, PCDHA3, ZIC5, RAPGEF6, HSP90AA1, UTRN, UBE2D3, HOXD13, CPNE3, LTAP1,
PPM1F, EBF3, FAM222B, UBE2T, MTMR12, JADE1, TGFBR1, USP45, SLC36A1, TMEM127, NUP43, BAG4, MYO19, MED21, ZNF451, SLC39A1, GOLGA8A, CD47, SPTBN1, OTULIN, FAM8A1, DCTN6, FBN2, MAP2K1, PTK7,
EIF3A, RAB2A, WDR6, INPP4B, AR, ZMYM2, SFRP1, CDC42EP4, COA4, ZFP36L1, UBA3, L1CAM, IL1RAP, H2AZ2, MBOAT1, LTBP2, CYRIB, C21orf91, FXN, IFI30, EPAS1, PCED1A, AC093512.2, GATA4, SATB2,
EIF4EBP2, SIRAL2, SGMS1, STK35, ARRDC3, PMEPA1, MAF, TIMMDC1, CTNND1, PTPMT1, MASTL, MAPRE1, PRLR, GFRA1, CAPN7, PCDHA2, DOCK1, SDCBP, TGOLN2, EDNRA, QSER1, DELE1, KDM5A, PGM1, LRP3,
NTN4, MIA2, SOS1, NCKAP1, UBR1, H3-3B, SPEN, EOGT, ANKIB1, SPTBN2, PRTG, SYT11, BRAF, KDM6A, CS, SYBU, SMIM13, IVNS1ABP, DCTN3, SLC7A6, IGSF3, PPP1R12C, PTHLH, ZNF697, BCL2,
TOPBP1, AL358472.7, PDP2, CTDSP2, ASXL2, WDR82, PWWP2A, DCN, LAMB2, RBM14, SGPL1, WWC2, CHP1, CAPZA1, GATAD2B, BAALC, FAM168B, CD164, KMT2A, JPT2, SCN9A, GNAI2, CDK18, HS2ST1, SLC44A2,
B3GNT2, BMP2K, PLAGL2, DLAT, MASP1, SCAF11, MGST2, MBLAC2, RCAN3, NLGN2, SIK1, ECHDC1, FASTK, MAML3, CDCA8, GINM1, HIPK1, CENPL, LTV1, SPINT1, SUV39H2, PCDHA7, TBL1XR1, ONECUT2, ANLN,
UQCC6, POGLUT3, AFP, KCTD16, PERP, TRIB3, AC104581.2, DEPDC1, ARL6IP5, CCL22, SIRT1, TOPORS, SETD7, CALU, DCUN1D4, IDE, PPME1, MDN1, ZNF254, BLTP3A, NAV1, DDX39A, OSBPL2, ANK3, PCDHA10,
ACVR2A, TATDN2, NCAM1, GRK3, SESN2, PCDHA12, HIF1A, TMPO, ZDHHC17, ZSCAN25, COL4A2, TTC3, SLC39A6, MPP1, KLHL2, FAM111A, OLA1, TMEM248, FOSL2, LIN7C, ZBTB33, CD59, CHD2, CSRP3, PRP4K,
RICTOR, RFTN2, CDC37, MBNL2, ATXN2L, REEP4, CDV3, WDR36, APRT, SESN3, KIF26A, RHOBTB3, MED13, ATP1B3, NAP1L1, POMP, RBFOX1, CACNB1, CHMP2B, KIAA1549, MARCKS, AMMECR1L, MAST3, ACTR2, NSD2,
SLC2A8, RNF41, CCND1, GGA2, ZNF280B, MYO9A, RAB3GAP2, PI15, CREBRF, PHF19, EXOC5, PAIP1, RECK, MBNL1, DENND6A, LIFR, TRPS1, USP9X, SPRED2, FNDC3B, ATG9A, HSPA13, CREG2, LYSMD3, SEPTIN11,
SPTSSB, TAF4B, ITPR1, PAQR8, CPSF7, CNNM3, LCA5, CPEB4, ZNF189, CNOT6, PAIP2, FAM13A, MGST1, HDGFL3, PGK1, MAP3K7, C11orf68, PTDSS1, RRAS, ANTXR2, PHF13, EIF2B1, PDE4B, ADCY6, GRAMD2A,
JOSD1, NSL1, FBXW7, STARD7, DHCR24, PLP2, CLIP4, FN1, JPH4, APLP2, NEXMIF, TBC1D12, FAM171A1, BUD23, UBXN7, TFDP2, ZNF740, SNRK, TM9SF4, ABCD1, ITM2B, PEG10, KLF5, ADGRF5, LUZP1,
HEY1, DOCK9, DGCR2, PCMT1, RAC1, CDH1, ANK2, POU2F1, NEDD4, CIT, UBE2N, SYNGR2, HMGXB4, CDKN1C, PRKAR1A, ASPRV1, TAB3, C1orf198, APOOL, ABL1, TMSB10, GBP1, FYN, PPP1R12A, HBEGF,
RANBP9, ATP1A2, ZFAND5, HBP1, C1orf159, FILIP1, RLF, RAP2A, PALS1, RPRD1A, SPPL2A, INSIG1, EFNA1, SLC35B4, CIPC, NETO2, PANK3, SPAST, DRAM1, CEP170, CNOT9, ADAM10, PC, OGT, GDE1,
FLOT2, GPM6B, CSRNP3, ROCK1, ATF6, PCNX1, TNS3, DENR, PER2, MLEC, PHF20, RAPGEF5, HSPH1, MCCC2, IQSEC1, ZIC2, TPP1, SLC35A5, ST7, FAM217B, EZH1, SLC44A5, MTCL2, ENTPD6, LDB3,
TRAPPC1, SLC33A1, PFAS, E2F3, BET1L, RITA1, HILPDA, CWC25, DAZAP2, TIMP2, SUPT6H, SLC45A3, SEC62, VPS37B, DMWD, ACVR1, ACO1, SGTA, NRROS, ZEB1, ATRNL1, RFTN1, CTSB, MCMBP, TAF15,
TPM1, AFF4, CYB561, MOB1B, AC005520.1, CACNA2D1, RAPGEF2, KCNJ2, IGF2BP3, GOLPH3L, SACS, GADD45A, UBE2G1, EMP1, AC004687.2

microRNA: hsa-miR-96-5p
